# cellular response to misfolded protein

Organism: Saccharomyces cerevisiae S288C
Source: Gene Ontology annotations
Aspect: biological process
Evidence codes: IDA direct assay; IMP mutant phenotype

Any process that results in a change in state or activity of a cell (in terms of movement, secretion, enzyme production, gene expression, etc.) as a result of a misfolded protein stimulus.

Genes annotated directly (3):
- TMC1 (Tmc1p): involved in, IDA PMID:27226598
- YHB1 (flavohemoglobin): involved in, IMP PMID:27341336
- IML2 (Iml2p): involved in, IMP PMID:26004510

Further genes annotated to more specific terms (15):
- CDC48 (AAA family ATPase CDC48)
- FES1 (Hsp70 nucleotide exchange factor FES1)
- GIM3 (tubulin-binding prefolding complex subunit GIM3)
- HUL5 (ubiquitin-ubiquitin ligase HUL5)
- NPL4 (nuclear protein localization protein 4)
- RAD6 (E2 ubiquitin-conjugating protein RAD6)
- SAN1 (ubiquitin-protein ligase SAN1)
- SIS1 (type II HSP40 co-chaperone SIS1)
- SMY2 (Smy2p)
- STS1 (Sts1p)
- UBC4 (E2 ubiquitin-conjugating protein UBC4)
- UBR1 (E3 ubiquitin-protein ligase UBR1)
- UBR2 (putative ubiquitin-protein ligase UBR2)
- UFD1 (polyubiquitin-binding protein UFD1)
- VMS1 (Vms1p)

Identifier: GO:0071218
Parent terms: is a cellular response to topologically incorrect protein; is a response to misfolded protein
Child terms with annotated genes: cytoplasm protein quality control by the ubiquitin-proteasome system (10); nuclear protein quality control by the ubiquitin-proteasome system (6)
